Disease: immunodeficiency-centromeric instability-facial anomalies syndrome
Species: Xenopus tropicalis
Database: Alliance of Genome Resources disease annotations
Description: A syndrome characterized by immunodeficiency, rearrangements in the vicinity of the centromeres of chromosomes 1, 9, and 16 and facial anomalies in most cases.
Identifier: DOID:0090007
Synonyms: centromeric instability, immunodeficiency syndrome; ICF syndrome; immunodeficiency syndrome, variable
Parent terms: is a autosomal recessive disease; is a primary immunodeficiency disease; is a Chromosome Aberrations; is a Craniofacial Abnormalities
Child terms with annotated genes: immunodeficiency-centromeric instability-facial anomalies syndrome 2 (1); immunodeficiency-centromeric instability-facial anomalies syndrome 3 (1); immunodeficiency-centromeric instability-facial anomalies syndrome 4 (1)
Evidence codes: IEA electronic annotation

Associated genes (1):
- zbtb24 (zinc finger and BTB domain containing 24): implicated via orthology, IEA based on zbtb24 (Dre)

Further genes annotated to more specific terms (2):
cdca7 hells
